abnormal cell cycle arrest at mitotic G2/M phase transition during cellular response to hydroxyurea
Schizosaccharomyces pombe, PomBase single-locus phenotype annotations

A cellular process phenotype in which progression through the mitotic cell cycle is abnormally arrested at the mitotic G2/M phase transition during a cellular response to hydroxyurea.

Identifier: FYPO:0007185
Synonyms: abnormal cell cycle arrest at mitotic G2/M phase transition during cellular response to HU; abnormal mitotic cell cycle arrest at mitotic G2/M phase transition during cellular response to hydroxyurea; cell cycle arrest at mitotic G2/M phase transition during cellular response to hydroxyurea; mitotic G2 phase arrest during cellular response to hydroxyurea
Parent terms: is a abnormal cell cycle arrest at mitotic G2/M phase transition; is a abnormal mitotic cell cycle regulation during cellular response to hydroxyurea

Genes whose perturbation gives this phenotype (1):
- hem13 (coproporphyrinogen III oxidase): hem13-1 (amino_acid_mutation, Overexpression, Flow cytometry data) PMID:28377506
